GO term: head morphogenesis
Species: Drosophila melanogaster
Database: Gene Ontology annotations
Description: The process in which the anatomical structures of the head are generated and organized. The head is the anterior-most division of the body.
Identifier: GO:0060323
Parent terms: is a anatomical structure morphogenesis; part of body morphogenesis; part of head development
Aspect: biological process
Evidence codes: IMP mutant phenotype

Genes annotated directly (5):
- alpha-Cat (alpha Catenin): involved in, IMP PMID:22266901
- Dfd (Deformed): involved in, IMP PMID:22824425
- dpp (decapentaplegic): involved in, IMP PMID:22824425
- hth (homothorax): involved in, IMP PMID:22824425
- lab (labial): involved in, IMP PMID:22824425
